C-C chemokine receptor type 5 (CCR5)
Therapeutic Target Database, successful target

Gene: CCR5
Synonyms: HIV-1 fusion coreceptor; HIV-1 fusion co-receptor; Chemokine receptor CCR5; CMKBR5; CHEMR13; CD195 antigen; CD195; CCR-5; CC-CKR-5; C-C CKR-5
Class: GPCR rhodopsin
Function: May play a role in the control of granulocytic lineage proliferation or differentiation. Receptor for a number of inflammatory CC-chemokines including CCL3/MIP-1-alpha, CCL4/MIP-1-beta and RANTES and subsequently transduces a signal by increasing the intracellular calcium ion level.

Drugs by highest clinical status
Approved: Maraviroc (antagonist)
Phase 3: Vicriviroc (antagonist); PRO-140 (antagonist); E-913 (antagonist)
Phase 2/3: PRO 140
Phase 2a: INCB9471 (antagonist)
Phase 2: SB-728-T (modulator); PF-232798 (antagonist); GSK-706769 (antagonist); BMS-813160 (modulator); Cenicriviroc (modulator)
Phase 1/2: Cal-1 (modulator)
Phase 1: INCB15050 (antagonist); VCH-286 (antagonist); CCR5 mab; Tak-220 (binder)
Discontinued in Phase 3: GW873140 (binder)
Discontinued in Phase 1: AZD8566 (antagonist); SCH-C (binder)
Terminated: AZD5672 (antagonist); CCR5Qb; TAK-779 (antagonist)
Investigative: ANIBAMINE (inhibitor); SCH-210971 (inhibitor); CMPD-167 (inhibitor); VARIECOLIN (inhibitor); N-(2-(4-chlorobenzyloxy)-5-bromobenzyl)ethanamine (inhibitor); 4-(2-(4-chlorobenzyloxy)-5-bromobenzyl)morpholine (inhibitor); GT-1282 (inhibitor); (2-(4-chlorobenzyloxy)-5-bromophenyl)methanamine (inhibitor); NIFEVIROC (modulator)
